Skeletal muscle atrophy
Homo sapiens, DisGeNET, all sources

UMLS: C0541794
Class: Pathologic Function

Score 0.1 to 0.3 (306):
AARS1 ACADM ACTA1 ADK ADSL AMPD2 ANG ANXA11 AR ATM ATP2B3 KIF1A BBS1 BBS2 BBS4 BMP1 CFAP410 CA8 CAPN1 CAPN3 CCNF CD28 ENTPD1 CD59 CHN1
CHRNA1 CHRNB1 CHRND CHRNE CHRNG COL2A1 COL4A1 COL6A1 COL6A2 COL6A3 COL13A1 CPT1A CTLA4 CTNS DAG1 DAO DCTN1 DES DGUOK DMD DMPK DYNC1H1 EPHA4 ERBB3 ERBB4
FKTN FHL1 FLNA FRG1 FUS B4GALNT1 GBE1 GFPT1 GLB1 GLE1 GNAS GYG1 HEXB HINT1 HNRNPA1 HNRNPA2B1 DNAJB2 HSPG2 IFRD1 IGHMBP2 INSR ITGA7 LAMB2 LMNA LRP4
MDH2 MECP2 MPV17 MPZ MTAP MT-ATP8 MT-CO1 MT-CO2 MT-CO3 MTM1 MT-ND1 MT-ND4 MT-ND5 MT-ND6 MT-TF MT-TH MT-TL1 MT-TQ MT-TS1 MT-TS2 MT-TW MUSK MYBPC1 MYH3 NBN
NEB NDUFS4 NEFH NEK1 NEU1 NPHP1 NUP88 OGDH OPA1 PEX7 PFKM PFN1 PHKA1 PHKA2 PHKG2 PHYH PIK3R2 PLEC PLP1 PMP22 POLG PON1 PON2 PON3 PRKACA
PRKAR1A PRPH PSMB8 PTEN ALDH18A1 RAPSN REV3L RPS6KA3 RYR1 ATXN1 ATXN2 SCN4A SCN9A SGCG SLC16A2 SOD1 SURF1 TBCD TGFB1 TK2 TNFRSF1B TNXB TPI1 TPM2 TPM3
TTN TTPA VCP VLDLR WRN HMGA2 TAF15 MKKS COLQ LTBP4 CNTNAP1 PDE8B SUCLG1 SUCLA2 SQSTM1 AP1S2 HSPB3 AIP SLC7A7 USP8 AIFM1 SLC33A1 LARGE1 VAPB MATR3
FIG4 MAFB SLC12A6 DNM1L HUWE1 OPTN KLHL41 RXYLT1 WARS2 SLC9A6 NOP56 SPTLC1 POMT1 ERLIN1 SEPTIN9 SDCCAG8 PPARGC1A AFG3L2 IFT27 B4GAT1 POPDC1 ERLIN2 PNKP B4GALT7 TRIM32
UNC13A SETX PLXND1 VPS13A AGTPBP1 BICD2 SMCHD1 PIP5K1C TARDBP LEMD3 CHMP2B IFT172 PHGDH FBXL4 COQ2 BBS9 FLVCR1 TBK1 PYCR2 POMT2 PSAT1 UBQLN2 RRM2B DHH PDE11A
EXOSC3 WDPCP ATP8A2 INPP5K MAP3K20 TREM2 RETREG1 LZTFL1 NDE1 TTC19 MKS1 FKBP14 RBM28 DARS2 BBS7 DHTKD1 POMGNT1 LIMS2 TBC1D23 GLT8D1 NDUFA12 LMOD3 SELENON ERGIC1 ALS2
PRX PRUNE1 SLC25A19 PIEZO2 MCCC2 SIL1 REEP1 WNK1 FKRP SLC52A2 NARS2 BBS10 PYROXD1 CEP290 SPRTN ARL6 POMK PHF6 VMA22 COG8 COL25A1 POMGNT2 PNPT1 MTRFR COG7
BBIP1 SLC46A1 SLC52A3 TOE1 ANTXR2 SFXN4 TTC8 NIPA1 WDR81 CPT1C BBS5 KLHL40 NDUFAF6 B3GALNT2 CFAP418 BBS12 C9orf72 VMA21 AK9 RNASEH1 STAC3 NALCN DOK7 KY TUBB2B
FAM111B AGRN MYMK CHCHD10 CRPPA DUX4
